Organism: Homo sapiens
Source: GenCC gene-disease validity submissions

Genes (1):
- LZTR1 (leucine zipper like post translational regulator 1): definitive (autosomal dominant, Ambry Genetics); strong (autosomal dominant, Genomics England PanelApp) PMID:25795793 PMID:29469822; strong (autosomal dominant, Labcorp Genetics (formerly Invitae)) PMID:274799 PMID:278971; definitive (autosomal dominant, G2P) PMID:25795793 PMID:30368668; 1 more

Disease: Noonan syndrome 10
Identifier: MONDO:0014693
